Organism: Candida tropicalis MYA-3404
Source: Gene Ontology annotations
Aspect: molecular function
Evidence codes: IEA electronic annotation

Genes annotated directly (1):
- HGT12 (Hgt12p): enables, IEA

GO term: D-glucose transmembrane transporter activity
Enables the transfer of the D-enantiomer of the hexose monosaccharide glucose from one side of a membrane to the other.
Identifier: GO:0055056
Parent terms: is a hexose transmembrane transporter activity
